microRNA set: metalloendopeptidase inhibitor activity
Species: Homo sapiens
Database: miEAA, miRPathDB GO Molecular function mature

microRNAs (1):
- hsa-miR-96-5p
